# GOMF_A2_TYPE_GLYCEROPHOSPHOLIPASE_ACTIVITY

Organism: Homo sapiens
Source: MSigDB 2026.2.Hs, GO molecular function

A2-type glycerophospholipase activity

Members (36):
PLAAT4, PLAAT5, PROCA1, PLA2G10, PLA2G4C, PLA2G3, PLAAT1, PLA2G4D, PLA2G7, PLA2G2A, PRDX6, PLA2G2C, PGAP6, PNPLA3, ABHD3, PLAAT2, PNPLA2, PLA2G12A, PNPLA8, PLB1, PLA2G4B, PLA2G15, PNPLA4, PLA2G2F, PLA2G12B,
PLA2G4A, PLAAT3, PLA2G2E, OC90, PLA2G6, PLA2G5, PLA2G4E, PLA2G1B, LCAT, PLA2G4F, PLA2G2D

Exact source: GO:0004623
